Organism: Homo sapiens
Source: Comparative Toxicogenomics Database

Marker or mechanism genes (7):
- ACTB (actin beta): PMID 22366783
- ACTG1 (actin gamma 1): PMID 22366783
- ALDH7A1 (aldehyde dehydrogenase 7 family member A1): PMID 25004007
- LAMB1 (laminin subunit beta 1): PMID 18809619
- PAX6 (paired box 6): OMIM 120200
- SALL2 (spalt like transcription factor 2): OMIM 216820
- SLBP (stem-loop histone mRNA binding protein): PMID 30695021

Disease: Coloboma
Identifier: MESH:D003103
